Organism: Homo sapiens
Source: LncTarD

Positively regulated targets (1):
- PCDHGA9 (protocadherin gamma subfamily A, 9): Lung cancer, ceRNA(miR-153-3p), epithelial to mesenchymal transition(-);cell stemness(-); PMID 34643245

Regulator (lncRNA or gene): HHIP<U+2011>AS1
